Organism: Homo sapiens
Source: Enrichr library UK Biobank GWAS v1
Set type: genes mapped to variants associated with a trait
Resource: https://www.ukbiobank.ac.uk/tag/gwas/

Genes (183):
PPM1A, DLEU1, EP300, CTNNB1, BCAS3, SLC9A5, TNKS, SPATA13, ERC2, MBL2, EPB41L2, TRAM1, TLK2, MEPE, WNT16, TRNP1, MEOX2, CFAP418, RPS6KA5, RREB1, LINC02871, TRMT61A, NLGN1, CENPW, MS4A4A,
GRHL2, PXDC1, TRPS1, HOXA9, ATP1B2, LRP5, KCND2, BMP5, TRAIP, OTUD4, FGFRL1, ARHGAP24, AHNAK, MRPL28, SOST, WNT1, HLA-A, DOCK9, NCAM1, WARS2, FAM167A, EMP1, C11orf58, ACTRT2, IQGAP1,
TTC28, ESPL1, CADM1, SF3A3, SBNO2, MIMS1, ANKFN1, AQP1, FAM234B, BCL2L14, NDP, HDAC5, SLC30A10, TPCN2, FZD7, INSC, TBC1D1, HAO1, ZBTB40, LRP4, ABR, MARK3, EN1, ETS2, LEKR1,
DIRC3, OBP2B, FTO, TLE3, TOMM22, PAPPA, PPP6R3, WNT5B, WLS, IRX5, RSPO3, SATB2, SEPTIN14, ANK3, CATSPER3, DEFB134, BMP4, RAB11FIP4, SLC8A1, TMEM135, EYA2, JAZF1, RUNX2, SUPT3H, MTREX,
CCDC170, ZXDA, RNF123, PLXDC2, SALL1, LINC02911, FOXL1, RAB18, TCF7L2, TRPC4AP, CREB5, BLK, MPP7, PIEZO1, MSRA, ADAMTS5, TBX15, SEPTIN5, TMEM92, CLDN14, WNT2B, ZHX3, PJA1, CYP19A1, MACC1,
FAAH2, CCDC34, IDUA, COL21A1, SOX6, SLC25A20, RHPN2, POU5F1B, PLEKHG4, SMG6, TSPAN12, NIBAN2, FGF9, SPTBN1, INSIG2, TNFRSF19, ATXN7L1, SMAD3, FMN2, OR4C12, REST, PDE7B, B4GALNT3, MS4A6A, DUSP5,
ZNRD2, KCNE2, ATP2B1, SOX4, PTCH1, EYA4, MARK1, CORO6, ZNF800, XKR6, ZNF438, SFRP4, RGS9, DNM3, RASGRF2, KREMEN1, PDE8A, BNC2, TSC22D2, CD109, NPVF, PKDCC, SKAP2, FERMT1, UBQLN2,
TRIM48, EYA1, AFF1, TANC1, RHOC, ARHGAP26, RERE, SEM1

Gene set: Left heel bone mineral density 4105 raw
